# double-stranded DNA 3'-5' DNA exonuclease activity

Organism: Schizosaccharomyces pombe
Source: Gene Ontology annotations
Aspect: molecular function
Evidence codes: EXP inferred from experiment; IBA biological aspect of ancestor; IEA electronic annotation; IMP mutant phenotype; ISO sequence orthology

Catalysis of the sequential cleavage of mononucleotides from a free 3' terminus of a double-stranded DNA molecule.

Genes annotated directly (2):
- apn2 (DNA-(apurinic or apyrimidinic site) lyase APN2): enables, EXP PMID:14704348; IMP PMID:16857169; IEA; IBA
- mre11 (Mre11 nuclease): enables, ISO PMID:9651580

Identifier: GO:0008311
Synonyms: double-stranded DNA 3'-5' exodeoxyribonuclease activity
Parent terms: is a 3'-5'-DNA exonuclease activity; is a double-stranded DNA exodeoxyribonuclease activity
